Organism: Aspergillus nidulans FGSC A4
Source: Gene Ontology annotations
Aspect: cellular component
Evidence codes: IEA electronic annotation

Genes annotated directly (1):
- ANIA_01564 (putative DNA mismatch repair protein): part of, IEA

GO term: MutLbeta complex
A heterodimer involved in the recognition of base-base and small insertion/deletion mismatches. In human the complex consists of two subunits, MLH1 and PMS1.
Identifier: GO:0032390
Synonyms: MLH1/PMS1 complex
Parent terms: is a mismatch repair complex; is a nuclear protein-containing complex
